# positive regulation of antimicrobial humoral response

Organism: Gallus gallus
Source: Gene Ontology annotations
Aspect: biological process
Evidence codes: IEA electronic annotation

Any process that activates or increases the frequency, rate, or extent of an antimicrobial humoral response.

Genes annotated directly (2):
- ACOD1 (aconitate decarboxylase 1): involved in, IEA
- ACOD1L (aconitate decarboxylase 1-like): involved in, IEA

Identifier: GO:0002760
Synonyms: up regulation of antimicrobial humoral response; up-regulation of antimicrobial humoral response; upregulation of antimicrobial humoral response
Parent terms: is a regulation of antimicrobial humoral response; is a positive regulation of response to biotic stimulus; is a positive regulation of humoral immune response; is a positive regulation of defense response; is a positive regulation of response to external stimulus
Regulates: positively regulates antimicrobial humoral response
